microRNA set: ITGA7
Species: Homo sapiens
Database: miEAA, miRTarBase mature

microRNAs (2):
hsa-miR-615-3p, hsa-miR-188-5p
